Organism: Homo sapiens
Source: miEAA, miRWalk GO mature

microRNAs (59):
- hsa-let-7a-5p
- hsa-let-7b-5p
- hsa-let-7d-5p
- hsa-miR-1-3p
- hsa-miR-101-3p
- hsa-miR-106a-5p
- hsa-miR-106b-5p
- hsa-miR-10a-5p
- hsa-miR-122-5p
- hsa-miR-124-3p
- hsa-miR-1260b
- hsa-miR-128-3p
- hsa-miR-130a-3p
- hsa-miR-132-3p
- hsa-miR-138-5p
- hsa-miR-145-5p
- hsa-miR-148b-3p
- hsa-miR-149-5p
- hsa-miR-155-5p
- hsa-miR-15a-5p
- hsa-miR-16-5p
- hsa-miR-17-5p
- hsa-miR-195-5p
- hsa-miR-196a-5p
- hsa-miR-197-3p
- hsa-miR-199a-3p
- hsa-miR-199a-5p
- hsa-miR-19a-3p
- hsa-miR-20a-5p
- hsa-miR-210-3p
- hsa-miR-212-3p
- hsa-miR-22-3p
- hsa-miR-222-3p
- hsa-miR-26b-5p
- hsa-miR-30a-5p
- hsa-miR-30b-5p
- hsa-miR-30d-5p
- hsa-miR-320a-3p
- hsa-miR-328-3p
- hsa-miR-331-3p
- hsa-miR-335-5p
- hsa-miR-342-3p
- hsa-miR-34a-5p
- hsa-miR-3620-3p
- hsa-miR-377-3p
- hsa-miR-423-3p
- hsa-miR-423-5p
- hsa-miR-425-3p
- hsa-miR-455-3p
- hsa-miR-484
- hsa-miR-500a-5p
- hsa-miR-520c-3p
- hsa-miR-532-3p
- hsa-miR-548q
- hsa-miR-7-5p
- hsa-miR-802
- hsa-miR-9-5p
- hsa-miR-92a-3p
- hsa-miR-92b-3p

microRNA set: GO0016358 dendrite development
